# zinc

Organism: Homo sapiens
Source: Harmonizome dataset Phosphosite Textmining Biological Term Annotations
Set type: biological term
Association: protein-biological term associations by occurrence of biological term in abstracts of publications describing phosphosite on protein
Measurement: association by text-mining

Genes (75):
- KCNB1 (potassium voltage-gated channel subfamily B member 1)
- CCDC50 (coiled-coil domain containing 50)
- RPS6 (ribosomal protein S6)
- DGKK (diacylglycerol kinase kappa)
- PRKD2 (protein kinase D2)
- ESR1 (estrogen receptor 1)
- CREB1 (cAMP responsive element binding protein 1)
- SLC6A3 (solute carrier family 6 member 3)
- ZNF148 (zinc finger protein 148)
- MAPK1 (mitogen-activated protein kinase 1)
- KAT6A (lysine acetyltransferase 6A)
- CIZ1 (CDKN1A interacting zinc finger protein 1)
- ZNF622 (zinc finger protein 622)
- TRPM7 (transient receptor potential cation channel subfamily M member 7)
- PRKCZ (protein kinase C zeta)
- WT1 (WT1 transcription factor)
- GAP43 (growth associated protein 43)
- TP53 (tumor protein p53)
- XRCC4 (X-ray repair cross complementing 4)
- RARA (retinoic acid receptor alpha)
- NCOA3 (nuclear receptor coactivator 3)
- GABRB1 (gamma-aminobutyric acid type A receptor subunit beta1)
- MAZ (MYC associated zinc finger protein)
- GRIN2A (glutamate ionotropic receptor NMDA type subunit 2A)
- SRC (SRC proto-oncogene, non-receptor tyrosine kinase)
- CAMK2A (calcium/calmodulin dependent protein kinase II alpha)
- YY1 (YY1 transcription factor)
- WWOX (WW domain containing oxidoreductase)
- MORC2 (MORC family CW-type zinc finger 2)
- ZFP36 (ZFP36 zinc finger CCCH-type)
- IKBKG (inhibitor of nuclear factor kappa B kinase regulatory subunit gamma)
- GRIA1 (glutamate ionotropic receptor AMPA type subunit 1)
- PHF20 (PHD finger protein 20)
- MAPT (microtubule associated protein tau)
- IRF3 (interferon regulatory factor 3)
- DUSP12 (dual specificity phosphatase 12)
- SP7 (Sp7 transcription factor)
- NOS3 (nitric oxide synthase 3)
- RAF1 (Raf-1 proto-oncogene, serine/threonine kinase)
- GATA1 (GATA binding protein 1)
- SNAI1 (snail family transcriptional repressor 1)
- BIRC5 (baculoviral IAP repeat containing 5)
- HDAC2 (histone deacetylase 2)
- VRK1 (VRK serine/threonine kinase 1)
- NFKBIA (NFKB inhibitor alpha)
- GATA4 (GATA binding protein 4)
- IKZF1 (IKAROS family zinc finger 1)
- HERC2 (HECT and RLD domain containing E3 ubiquitin protein ligase 2)
- GLIS2 (GLIS family zinc finger 2)
- MAPK3 (mitogen-activated protein kinase 3)
- APIP (APAF1 interacting protein)
- SP1 (Sp1 transcription factor)
- AKT1 (AKT serine/threonine kinase 1)
- PLN (phospholamban)
- PRKN (parkin RBR E3 ubiquitin protein ligase)
- HNF4A (hepatocyte nuclear factor 4 alpha)
- GSK3B (glycogen synthase kinase 3 beta)
- APBB2 (amyloid beta precursor protein binding family B member 2)
- PTGES3 (prostaglandin E synthase 3)
- NR1I3 (nuclear receptor subfamily 1 group I member 3)
- ZNF692 (zinc finger protein 692)
- APLF (aprataxin and PNKP like factor)
- IKBKB (inhibitor of nuclear factor kappa B kinase subunit beta)
- MECOM (MDS1 and EVI1 complex locus)
- RIMS1 (regulating synaptic membrane exocytosis 1)
- MZF1 (myeloid zinc finger 1)
- PRL (prolactin)
- EGFR (epidermal growth factor receptor)
- RIOK2 (RIO kinase 2)
- POLR2A (RNA polymerase II subunit A)
- CRYAA (crystallin alpha A)
- ERBB2 (erb-b2 receptor tyrosine kinase 2)
- RPS6KB1 (ribosomal protein S6 kinase B1)
- PPP2CA (protein phosphatase 2 catalytic subunit alpha)
- GLI3 (GLI family zinc finger 3)
